Organism: Homo sapiens
Source: Enrichr library Orphanet Augmented 2021
Set type: genes associated with a disease
Resource: http://www.orphadata.org/

Genes (101):
- DENND4C (DENN domain containing 4C)
- SEC24B (SEC24 homolog B, COPII component)
- MED13 (mediator complex subunit 13)
- UBR2 (ubiquitin protein ligase E3 component n-recognin 2)
- ARFGEF2 (ARF guanine nucleotide exchange factor 2)
- OTUD4 (OTU deubiquitinase 4)
- USP34 (ubiquitin specific peptidase 34)
- TENT2 (terminal nucleotidyltransferase 2)
- ACAP2 (ArfGAP with coiled-coil, ankyrin repeat and PH domains 2)
- RC3H2 (ring finger and CCCH-type domains 2)
- DPP8 (dipeptidyl peptidase 8)
- TRAPPC8 (trafficking protein particle complex subunit 8)
- FBXL3 (F-box and leucine rich repeat protein 3)
- ERBIN (erbb2 interacting protein)
- SCYL2 (SCY1 like pseudokinase 2)
- CEP192 (centrosomal protein 192)
- PKN2 (protein kinase N2)
- TBC1D23 (TBC1 domain family member 23)
- UHMK1 (U2AF homology motif kinase 1)
- ADAM10 (ADAM metallopeptidase domain 10)
- TASOR (transcription activation suppressor)
- MON2 (MON2 regulator of endosome-to-Golgi trafficking)
- MORC3 (MORC family CW-type zinc finger 3)
- FAM91A1 (family with sequence similarity 91 member A1)
- UBA6 (ubiquitin like modifier activating enzyme 6)
- FNIP1 (folliculin interacting protein 1)
- MKLN1 (muskelin 1)
- LNPEP (leucyl and cystinyl aminopeptidase)
- EXOC8 (exocyst complex component 8)
- PTAR1 (protein prenyltransferase alpha subunit repeat containing 1)
- UBR1 (ubiquitin protein ligase E3 component n-recognin 1)
- RASA2 (RAS p21 protein activator 2)
- SMC5 (structural maintenance of chromosomes 5)
- PPP4R3B (protein phosphatase 4 regulatory subunit 3B)
- PICALM (phosphatidylinositol binding clathrin assembly protein)
- ARFGEF1 (ARF guanine nucleotide exchange factor 1)
- AKAP10 (A-kinase anchoring protein 10)
- PPP4R2 (protein phosphatase 4 regulatory subunit 2)
- SETX (senataxin)
- ZFYVE16 (zinc finger FYVE-type containing 16)
- RALGAPB (Ral GTPase activating protein non-catalytic subunit beta)
- UFL1 (UFM1 specific ligase 1)
- GABPA (GA binding protein transcription factor subunit alpha)
- RICTOR (RPTOR independent companion of MTOR complex 2)
- FRYL (FRY like transcription coactivator)
- XRN1 (5'-3' exoribonuclease 1)
- ZBTB11 (zinc finger and BTB domain containing 11)
- NUFIP2 (nuclear FMR1 interacting protein 2)
- AP1G1 (adaptor related protein complex 1 subunit gamma 1)
- ZC3H11A (zinc finger CCCH-type containing 11A)
- IPMK (inositol polyphosphate multikinase)
- USP25 (ubiquitin specific peptidase 25)
- RLIM (ring finger protein, LIM domain interacting)
- EFR3A (EFR3 homolog A)
- SEL1L (SEL1L adaptor subunit of SYVN1 ubiquitin ligase)
- HAPSTR1 (HUWE1 associated protein modifying stress responses)
- TMED5 (transmembrane p24 trafficking protein 5)
- LYSMD3 (LysM domain containing 3)
- IBTK (inhibitor of Bruton tyrosine kinase)
- BTAF1 (B-TFIID TATA-box binding protein associated factor 1)
- WAPL (WAPL cohesin release factor)
- HECTD1 (HECT domain E3 ubiquitin protein ligase 1)
- VCPIP1 (valosin containing protein interacting protein 1)
- PHF3 (PHD finger protein 3)
- ZNF148 (zinc finger protein 148)
- SNX13 (sorting nexin 13)
- RNF169 (ring finger protein 169)
- TRPM7 (transient receptor potential cation channel subfamily M member 7)
- PPP6R3 (protein phosphatase 6 regulatory subunit 3)
- USP24 (ubiquitin specific peptidase 24)
- BLTP3B (bridge-like lipid transfer protein family member 3B)
- DDX6 (DEAD-box helicase 6)
- SP3 (Sp3 transcription factor)
- SPG11 (SPG11 vesicle trafficking associated, spatacsin)
- AHCTF1 (AT-hook containing transcription factor 1)
- MARCHF7 (membrane associated ring-CH-type finger 7)
- ZDHHC20 (zDHHC palmitoyltransferase 20)
- RANBP2 (RAN binding protein 2)
- SMCHD1 (structural maintenance of chromosomes flexible hinge domain containing 1)
- HIPK3 (homeodomain interacting protein kinase 3)
- FOXN2 (forkhead box N2)
- TRIP12 (thyroid hormone receptor interactor 12)
- DDX3X (DEAD-box helicase 3 X-linked)
- WASHC4 (WASH complex subunit 4)
- STAM2 (signal transducing adaptor molecule 2)
- PIKFYVE (phosphoinositide kinase, FYVE-type zinc finger containing)
- TMF1 (TATA element modulatory factor 1)
- PUM2 (pumilio RNA binding family member 2)
- UBE4A (ubiquitination factor E4A)
- RBM27 (RNA binding motif protein 27)
- ZNF654 (zinc finger protein 654)
- TMED7 (transmembrane p24 trafficking protein 7)
- MAP3K2 (mitogen-activated protein kinase kinase kinase 2)
- OSBPL8 (oxysterol binding protein like 8)
- STXBP3 (syntaxin binding protein 3)
- BACH1 (BTB domain and CNC homolog 1)
- ITCH (itchy E3 ubiquitin protein ligase)
- ATP11B (ATPase phospholipid transporting 11B (putative))
- SPOPL (speckle type BTB/POZ protein like)
- TAOK1 (TAO kinase 1)
- KPNA4 (karyopherin subunit alpha 4)

Gene set: Syndromic multisystem autoimmune disease due to Itch deficiency ORPHA:228426
